# synaptonemal complex (GO:0000795)

Organism: Caenorhabditis elegans
Source: WormEnrichr library GO Cellular Component GeneRIF
Set type: genes linked to the term through PubMed papers that mention both

Genes (32):
htp-2, gsp-2, coh-3, zim-2, wapl-1, him-8, syp-2, capg-1, spd-3, air-2, htp-1, him-19, plk-2, fbf-1, mus-81, zim-1, mrg-1, htp-3, syp-4, zim-3, zhp-3, syp-1, fkb-6, syp-3, lab-1,
fbf-2, cul-2, csn-5, scc-3, coh-4, sun-1, pph-4.1
